Organism: Homo sapiens
Source: Rat Genome Database Pathway Ontology annotations
Evidence codes: EXP inferred from experiment

Genes annotated directly: EXP from SMPDB (24):
CES1 ERP29 DNAJB11 CES2 HYOU1 PDIA4 UGT1A9 UGT1A10 BCHE ABCC1 ABCB1 CYP3A4 PDIA6 CYP3A5 TOP1 HSPA5 PPIB HSP90B1 UGT1A1 SLCO1B1 PDIA2 SDF2L1 ABCC2 ABCG2

Pathway: irinotecan pharmacodynamics pathway
The pathway of irinotecan-target interactions and of the biochemical or physiological responses to drug. Irinotecan is a DNA topoisomerase I inhibitor used in the treatment of several types of cancer. Genetic variations can cause differences in the response of the organism to the drug.
Identifier: PW:0001226
Parent terms: is a irinotecan drug pathway
